CCIN (Homo sapiens): relations recorded in curated interaction databases

CCIN interacts with ACTA1 (HPRD) [PMID 11090452]; APP (BioGRID) [PMID 21832049]; CCZ1 (BioGRID) [PMID 33961781]; CCZ1B (BioGRID) [PMID 33961781]; HSP90AA1 (BioGRID) [PMID 33961781]; HSP90AB4P (BioGRID) [PMID 33961781]; HSPA1L (BioGRID) [PMID 33961781]; HSPA8 (BioGRID) [PMID 33961781]; HTT (IntAct) [PMID 32814053]; NUDCD3 (BioGRID) [PMID 33961781]; PRKN (IntAct) [PMID 32814053]; TARDBP (IntAct) [PMID 32814053]; VHL (IntAct) [PMID 32814053].